GO term: adenine phosphoribosyltransferase activity
Species: Drosophila melanogaster
Database: Gene Ontology annotations
Description: Catalysis of the reaction: AMP + diphosphate = adenine + 5-phospho-alpha-D-ribose 1-diphosphate.
Identifier: GO:0003999
Parent terms: is a purine phosphoribosyltransferase activity
Aspect: molecular function
Evidence codes: IBA biological aspect of ancestor; IEA electronic annotation

Genes annotated directly (1):
- Aprt (Adenine phosphoribosyltransferase): enables, IEA; IBA
